establishment of cell polarity
Saccharomyces cerevisiae S288C, Gene Ontology annotations

The specification and formation of anisotropic intracellular organization or cell growth patterns.

Identifier: GO:0030010
Synonyms: cell polarization
Parent terms: is a establishment or maintenance of cell polarity
Child terms with annotated genes: cellular bud site selection (48); establishment of spindle orientation (18)
Aspect: biological process
Evidence codes: IBA biological aspect of ancestor; IEA electronic annotation; IGI genetic interaction; IMP mutant phenotype; IPI physical interaction; NAS non-traceable author statement; TAS traceable author statement

Genes annotated directly (28):
- PWP2 (snoRNA-binding rRNA-processing protein PWP2): involved in, IMP PMID:8804409
- BEM3 (GTPase-activating protein BEM3): involved in, IMP PMID:8013906
- BUD6 (formin-mediated actin nucleation enhancer): involved in, NAS PMID:16166638; IMP PMID:9247651; IBA
- GIC1 (Gic1p): involved in, IGI with GIC2 PMID:9367980
- ZDS1 (Zds1p): involved in, IGI with CDC24 PMID:8816439; IGI with CDC42 PMID:8816439; IGI with ZDS2 PMID:8816439; IMP PMID:8816439; 1 more
- BEM4 (Bem4p): involved in, IMP PMID:8754839
- MSB3 (Rab GTPase-activating protein MSB3): involved in, NAS PMID:16166638
- SWF1 (palmitoyltransferase SWF1): involved in, IMP PMID:18701706
- PEA2 (Pea2p): involved in, NAS PMID:16166638; IMP PMID:33656555; IMP (part of cell morphogenesis involved in conjugation with cellular fusion) PMID:8013906; IMP (part of cell morphogenesis involved in conjugation with cellular fusion) PMID:8909546
- ROM2 (Rho family guanine nucleotide exchange factor ROM2): involved in, IMP PMID:9348527
- BCK1 (mitogen-activated protein kinase kinase kinase BCK1): involved in, IMP PMID:1545797
- MSB2 (Msb2p): involved in, IMP PMID:19439450; IGI with CDC24 PMID:2690082
- SRO7 (Rab GTPase-binding protein SRO7): involved in, IPI with SEC9 PMID:15964280; IPI with MYO2 PMID:15964280
- SLG1 (Slg1p): involved in, IMP PMID:10508863; IMP PMID:24326069
- STE50 (Ste50p): acts upstream of or within, IMP (part of cell morphogenesis involved in conjugation with cellular fusion; occurs in cell cortex; occurs in mating projection tip) PMID:36538537
- ARF3 (Arf family GTPase ARF3): involved in, IEA
- CDC42 (Rho family GTPase CDC42): involved in, IMP PMID:23468594; IBA; IEA
- GIC2 (Gic2p): involved in, IGI with GIC1 PMID:9367980
- SHO1 (osmosensor SHO1): involved in, IGI with MSB2 PMID:19439450
- BEM1 (phosphatidylinositol-3-phosphate-binding protein BEM1): involved in, IGI with CDC24 PMID:28304276
- RHO2 (Rho family GTPase RHO2): involved in, TAS PMID:9891811
- MSB1 (Msb1p): involved in, IGI with CDC42 PMID:10679030
- BNI1 (formin BNI1): involved in, NAS PMID:16166638; IEA
- MSB4 (Rab GTPase-activating protein MSB4): involved in, NAS PMID:16166638
- ZDS2 (Zds2p): involved in, IGI with ZDS1 PMID:8816439; IBA
- ACT1 (actin): involved in, IGI with TPM2 PMID:9864365; IGI with TPM1 PMID:9864365
- SPA2 (Spa2p): involved in, NAS PMID:16166638; IMP (part of cell morphogenesis involved in conjugation with cellular fusion) PMID:8013906; IMP (part of cell morphogenesis involved in conjugation with cellular fusion) PMID:8909546
- RGA1 (GTPase-activating protein RGA1): involved in, IMP PMID:18166650; IBA

Genes annotated directly: involved in, IBA (4):
- CDC24 (Rho family guanine nucleotide exchange factor CDC24)
- RGA2 (GTPase-activating protein RGA2)
- RGD1 (GTPase-activating protein RGD1)
- RGD3 (Rgd3p)

Complexes and other annotated entities (1):
- Polarisome: involved in, IMP PMID:16166638; NAS PMID:16166638

Further genes annotated to more specific terms (57):
MYO5, TPM2, GLC7, BIK1, PEF1, BUD4, STE20, BUD32, RSR1, RAX1, VRP1, ATC1, KIP3, BUD3, BUD8, BUD2, PAC1, AXL2, ARP1, LDB18, THP1, YOR300W, BUD5, NBA1, BUD7,
MYO2, DYN1, DYN3, CLA4, BUD19, BUD31, DMA1, YCK2, SPH1, NIS1, RAX2, YCK1, BUD28, SNF1, CHS5, BUD25, BUD14, AFI1, ERV14, JNM1, NIP100, ARP10, PAC11, AXL1, SHP1,
PAN1, MYO3, HKR1, BUD9, DYN2, BUD26, DMA2
